# cardioblast differentiation

Organism: Macaca mulatta
Source: Gene Ontology annotations
Aspect: biological process
Evidence codes: IEA electronic annotation; ISS sequence or structural similarity

The process in which a relatively unspecialized mesodermal cell acquires the specialized structural and/or functional features of a cardioblast. A cardioblast is a cardiac precursor cell. It is a cell that has been committed to a cardiac fate, but will undergo more cell division rather than terminally differentiating.

Genes annotated directly (2):
- TGFB2 (transforming growth factor beta 2): involved in, ISS; IEA
- LOC702851: involved in, IEA

Further genes annotated to more specific terms (9):
- NOTCH1 (notch receptor 1)
- SRF (serum response factor)
- NRG1 (neuregulin 1)
- TBX2 (T-box transcription factor 2)
- GREM1 (gremlin 1, DAN family BMP antagonist)
- MYOCD (myocardin)
- RBPJ (recombination signal binding protein for immunoglobulin kappa J region)
- REST (RE1 silencing transcription factor)
- TBXT (T-box transcription factor T)

Identifier: GO:0010002
Synonyms: cardiac precursor cell differentiation; cardioblast cell differentiation
Parent terms: is a cardiocyte differentiation; is a stem cell differentiation
Child terms with annotated genes: cardiac muscle cell myoblast differentiation (9)
